Gene set: HP_HYPOKALEMIC_ALKALOSIS
Species: Homo sapiens
Database: MSigDB 2026.2.Hs, Human Phenotype Ontology
Description: Hypokalemic alkalosis
Exact source: HP:0001949

Members (14):
ATP6V1B1, BSND, CLCNKA, CLCNKB, CYP17A1, HLA-B, HSD11B2, IKZF1, KCNJ1, KCNJ10, RRAGD, SCNN1B, SLC12A1, SLC12A3
